# Epilepsia partialis continua

Organism: Rattus norvegicus
Source: miEAA, MNDR mature

microRNAs (158):
rno-let-7b-5p, rno-let-7c-5p, rno-miR-1-3p, rno-miR-101a-3p, rno-miR-103-3p, rno-miR-107-3p, rno-miR-10b-5p, rno-miR-1188-3p, rno-miR-124-3p, rno-miR-124-5p, rno-miR-125a-5p, rno-miR-125b-2-3p, rno-miR-125b-5p, rno-miR-128-3p, rno-miR-129-1-3p, rno-miR-129-2-3p, rno-miR-129-5p, rno-miR-130a-3p, rno-miR-132-3p, rno-miR-132-5p, rno-miR-134-5p, rno-miR-135a-5p, rno-miR-137-3p, rno-miR-138-1-3p, rno-miR-138-2-3p,
rno-miR-138-5p, rno-miR-139-5p, rno-miR-140-3p, rno-miR-142-3p, rno-miR-142-5p, rno-miR-144-3p, rno-miR-145-5p, rno-miR-146a-5p, rno-miR-146b-5p, rno-miR-148b-3p, rno-miR-150-5p, rno-miR-151-5p, rno-miR-154-3p, rno-miR-155-5p, rno-miR-15b-5p, rno-miR-17-5p, rno-miR-181a-1-3p, rno-miR-181b-5p, rno-miR-181c-5p, rno-miR-181d-5p, rno-miR-1843a-3p, rno-miR-1843a-5p, rno-miR-186-5p, rno-miR-187-3p, rno-miR-18a-5p,
rno-miR-190a-5p, rno-miR-193a-3p, rno-miR-196b-5p, rno-miR-199a-5p, rno-miR-19a-3p, rno-miR-19b-3p, rno-miR-204-5p, rno-miR-205, rno-miR-208a-5p, rno-miR-20a-5p, rno-miR-20b-5p, rno-miR-21-5p, rno-miR-210-3p, rno-miR-211-5p, rno-miR-212-3p, rno-miR-212-5p, rno-miR-214-3p, rno-miR-215, rno-miR-218a-5p, rno-miR-22-3p, rno-miR-222-3p, rno-miR-23a-3p, rno-miR-23b-3p, rno-miR-24-3p, rno-miR-25-3p,
rno-miR-26a-5p, rno-miR-27a-3p, rno-miR-291a-5p, rno-miR-296-5p, rno-miR-29a-3p, rno-miR-29a-5p, rno-miR-29b-3p, rno-miR-29b-5p, rno-miR-29c-3p, rno-miR-29c-5p, rno-miR-300-3p, rno-miR-301a-3p, rno-miR-3065-3p, rno-miR-30a-3p, rno-miR-30a-5p, rno-miR-30b-5p, rno-miR-30c-2-3p, rno-miR-30c-5p, rno-miR-30d-5p, rno-miR-30e-3p, rno-miR-30e-5p, rno-miR-31a-5p, rno-miR-32-3p, rno-miR-322-5p, rno-miR-324-3p,
rno-miR-324-5p, rno-miR-328a-3p, rno-miR-33-5p, rno-miR-330-3p, rno-miR-330-5p, rno-miR-335, rno-miR-337-5p, rno-miR-344b-3p, rno-miR-344b-5p, rno-miR-345-3p, rno-miR-345-5p, rno-miR-34a-5p, rno-miR-3580-3p, rno-miR-3584-5p, rno-miR-365-5p, rno-miR-370-5p, rno-miR-374-5p, rno-miR-375-3p, rno-miR-380-3p, rno-miR-381-3p, rno-miR-383-5p, rno-miR-409a-5p, rno-miR-410-3p, rno-miR-429, rno-miR-431,
rno-miR-433-3p, rno-miR-465-5p, rno-miR-466b-5p, rno-miR-466c-3p, rno-miR-485-5p, rno-miR-494-3p, rno-miR-496-3p, rno-miR-497-5p, rno-miR-500-3p, rno-miR-505-3p, rno-miR-551b-3p, rno-miR-582-5p, rno-miR-598-5p, rno-miR-652-3p, rno-miR-664-3p, rno-miR-665, rno-miR-674-3p, rno-miR-708-5p, rno-miR-743a-5p, rno-miR-764-3p, rno-miR-770-3p, rno-miR-7a-1-3p, rno-miR-7a-2-3p, rno-miR-7a-5p, rno-miR-7b,
rno-miR-873-5p, rno-miR-874-3p, rno-miR-92a-3p, rno-miR-93-5p, rno-miR-935, rno-miR-99a-5p, rno-miR-99b-3p, rno-miR-9b-5p
